PMC8519730-Table 4.XLSX-Down list-Gene Name
Homo sapiens, Enrichr library Rummagene signatures

Study: PMC8519730
Set type: gene sets mined from supplementary tables of open-access papers
Resource: https://rummagene.com/

Labelled down (136):
- A2M (alpha-2-macroglobulin)
- ACSL3 (acyl-CoA synthetase long chain family member 3)
- ACSS2 (acyl-CoA synthetase short chain family member 2)
- ALDOA (aldolase, fructose-bisphosphate A)
- ASCC3 (activating signal cointegrator 1 complex subunit 3)
- ATG3 (autophagy related 3)
- ATP1A1 (ATPase Na+/K+ transporting subunit alpha 1)
- ATP1A2 (ATPase Na+/K+ transporting subunit alpha 2)
- ATP1B1 (ATPase Na+/K+ transporting subunit beta 1)
- ATP2B1 (ATPase plasma membrane Ca2+ transporting 1)
- ATP5MF (ATP synthase membrane subunit f)
- ATP5MK (ATP synthase membrane subunit k)
- BSG (basigin (Ok blood group))
- CA2 (carbonic anhydrase 2)
- CAMK2B (calcium/calmodulin dependent protein kinase II beta)
- CANX (calnexin)
- CAPG (capping actin protein, gelsolin like)
- CCT5 (chaperonin containing TCP1 subunit 5)
- CCT8 (chaperonin containing TCP1 subunit 8)
- CFL1 (cofilin 1)
- CKB (creatine kinase B)
- CLTC (clathrin heavy chain)
- CLU (clusterin)
- CNP (2',3'-cyclic nucleotide 3' phosphodiesterase)
- COXFA4 (cytochrome c oxidase associated subunit FA4)
- CPNE3 (copine 3)
- CRIP2 (cysteine rich protein 2)
- CTNND1 (catenin delta 1)
- CTSB (cathepsin B)
- CTSD (cathepsin D)
- CYFIP2 (cytoplasmic FMR1 interacting protein 2)
- DBI (diazepam binding inhibitor, acyl-CoA binding protein)
- DPYSL2 (dihydropyrimidinase like 2)
- DPYSL3 (dihydropyrimidinase like 3)
- DYNC1H1 (dynein cytoplasmic 1 heavy chain 1)
- ECI1 (enoyl-CoA delta isomerase 1)
- EEF1G (eukaryotic translation elongation factor 1 gamma)
- EHD3 (EH domain containing 3)
- EIF5A (eukaryotic translation initiation factor 5A)
- EIF5AL1 (eukaryotic translation initiation factor 5A like 1)
- ENO1 (enolase 1)
- EPRS1 (glutamyl-prolyl-tRNA synthetase 1)
- ETFA (electron transfer flavoprotein subunit alpha)
- EZR (ezrin)
- FASN (fatty acid synthase)
- FGA (fibrinogen alpha chain)
- FHL1 (four and a half LIM domains 1)
- FIS1 (fission, mitochondrial 1)
- GDI1 (GDP dissociation inhibitor 1)
- GDI2 (GDP dissociation inhibitor 2)
- GNB1 (G protein subunit beta 1)
- GPI (glucose-6-phosphate isomerase)
- GPM6A (glycoprotein M6A)
- H1-10 (H1.10 linker histone)
- H1-4 (H1.4 linker histone, cluster member)
- HADHB (hydroxyacyl-CoA dehydrogenase trifunctional multienzyme complex subunit beta)
- HM13 (histocompatibility minor 13)
- HMGB1 (high mobility group box 1)
- HNMT (histamine N-methyltransferase)
- HNRNPK (heterogeneous nuclear ribonucleoprotein K)
- HNRNPR (heterogeneous nuclear ribonucleoprotein R)
- HSD17B12 (hydroxysteroid 17-beta dehydrogenase 12)
- HSP90AA1 (heat shock protein 90 alpha family class A member 1)
- HSP90AA4P (heat shock protein 90 alpha family class A member 4, pseudogene)
- HSP90AB1 (heat shock protein 90 alpha family class B member 1)
- HSP90AB3P (heat shock protein 90 alpha family class B member 3, pseudogene)
- HSP90B1 (heat shock protein 90 beta family member 1)
- HSP90B2P (heat shock protein 90 beta family member 2, pseudogene)
- IQGAP2 (IQ motif containing GTPase activating protein 2)
- KBTBD11 (kelch repeat and BTB domain containing 11)
- LMCD1 (LIM and cysteine rich domains 1)
- LRPPRC (leucine rich pentatricopeptide repeat containing)
- MAPK1 (mitogen-activated protein kinase 1)
- MATR3 (matrin 3)
- ME2 (malic enzyme 2)
- MGST3 (microsomal glutathione S-transferase 3)
- MSN (moesin)
- NBAS (NBAS subunit of NRZ tethering complex)
- NME1-NME2 (NME1-NME2 readthrough)
- NME2 (NME/NM23 nucleoside diphosphate kinase 2)
- NME2P1 (NME2 pseudogene 1)
- NONO (non-POU domain containing octamer binding)
- NPEPPS (aminopeptidase puromycin sensitive)
- OGDH (oxoglutarate dehydrogenase)
- PDCD6IP (programmed cell death 6 interacting protein)
- PDIA3 (protein disulfide isomerase family A member 3)
- PDIA4 (protein disulfide isomerase family A member 4)
- PFN1 (profilin 1)
- PFN2 (profilin 2)
- PKM (pyruvate kinase M1/2)
- PLP1 (proteolipid protein 1)
- PMP2 (peripheral myelin protein 2)
- PNP (purine nucleoside phosphorylase)
- PPIA (peptidylprolyl isomerase A)
- PPIB (peptidylprolyl isomerase B)
- PPP2R1A (protein phosphatase 2 scaffold subunit Aalpha)
- PPP3CA (protein phosphatase 3 catalytic subunit alpha)
- PRDX2 (peroxiredoxin 2)
- PTBP1 (polypyrimidine tract binding protein 1)
- PYGB (glycogen phosphorylase B)
- RAN (RAN, member RAS oncogene family)
- RHOA (ras homolog family member A)
- RPL18A (ribosomal protein L18a)
- RPL3 (ribosomal protein L3)
- RPL5 (ribosomal protein L5)
- RPL6 (ribosomal protein L6)
- RPS17 (ribosomal protein S17)
- RPS27A (ribosomal protein S27a)
- RPS3A (ribosomal protein S3A)
- RPS4X (ribosomal protein S4 X-linked)
- SCRN1 (secernin 1)
- SFXN1 (sideroflexin 1)
- SLC1A2 (solute carrier family 1 member 2)
- SLC1A3 (solute carrier family 1 member 3)
- SLC25A3 (solute carrier family 25 member 3)
- SLC25A5 (solute carrier family 25 member 5)
- SLC4A4 (solute carrier family 4 member 4)
- SLC6A11 (solute carrier family 6 member 11)
- SNX2 (sorting nexin 2)
- SORD (sorbitol dehydrogenase)
- SPTAN1 (spectrin alpha, non-erythrocytic 1)
- SPTBN1 (spectrin beta, non-erythrocytic 1)
- SRGAP2 (SLIT-ROBO Rho GTPase activating protein 2)
- STIP1 (stress induced phosphoprotein 1)
- SURF4 (surfeit 4)
- TBCB (tubulin folding cofactor B)
- TPP2 (tripeptidyl peptidase 2)
- TRIM28 (tripartite motif containing 28)
- TUBA1B (tubulin alpha 1b)
- TUFM (Tu translation elongation factor, mitochondrial)
- U2AF2 (U2 small nuclear RNA auxiliary factor 2)
- UBA1 (ubiquitin like modifier activating enzyme 1)
- VCAN (versican)
- WARS1 (tryptophanyl-tRNA synthetase 1)
- YWHAG (tyrosine 3-monooxygenase/tryptophan 5-monooxygenase activation protein gamma)
- YWHAQ (tyrosine 3-monooxygenase/tryptophan 5-monooxygenase activation protein theta)
